Organism: Mus musculus
Source: Gene Ontology annotations
Aspect: molecular function
Evidence codes: IBA biological aspect of ancestor; IDA direct assay; IEA electronic annotation; IMP mutant phenotype; IPI physical interaction; ISO sequence orthology; ISS sequence or structural similarity

Genes annotated directly (17):
- Acvr1 (activin A receptor, type 1): enables, IDA PMID:8388127
- Acvr1b (activin A receptor, type 1B): contributes to, IEA; ISO
- Acvr1c (activin A receptor, type IC): enables, ISS; IEA; ISO
- Acvr2a (activin receptor IIA): enables, IPI with Mstn (has input Mstn) PMID:11459935; IMP PMID:12414726
- Acvr2b (activin receptor IIB): enables, IPI with Mstn (has input Mstn) PMID:11459935; IMP PMID:12414726; IEA; ISO
- Dusp1 (dual specificity phosphatase 1): enables, ISO; IEA
- Epha3 (Eph receptor A3): enables, IPI with UniProtKB:P52797 (has input Efna3) PMID:22568954; IPI with Efna2 PMID:22568954
- Epha7 (Eph receptor A7): enables, IPI with UniProtKB:P52797 PMID:22568954
- Epha8 (Eph receptor A8): enables, IPI with Efna1 PMID:22568954
- Erbb2 (erb-b2 receptor tyrosine kinase 2): contributes to, IEA; ISO
- Flt1 (FMS-like tyrosine kinase 1): enables, IBA; ISO
- Flt4 (FMS-like tyrosine kinase 4): enables, IBA; ISO; IEA
- Ghrhr: enables, IBA; IEA; ISO
- Il6st (interleukin 6 signal transducer): contributes to, ISO | enables, IEA; ISO
- Kdr (kinase insert domain protein receptor): enables, IPI with Vegfa (occurs in decidua; has input Vegfa; has input Vegfa) PMID:10705382; IPI with Vegfa (occurs in placenta; has input Vegfa) PMID:10705382; IPI with UniProtKB:P15692 PMID:20660291; IPI with UniProtKB:P15692 PMID:7681362; 3 more
- Nrp1 (neuropilin 1): enables, IPI with Vegfa (occurs in decidua; has input Vegfa; has input Vegfa) PMID:10705382; IPI with Vegfa (occurs in placenta; has input Vegfa) PMID:10705382; IEA; ISO
- Tgfbr1: contributes to, IEA; ISO

Genes annotated directly: enables, ISO (10):
Tek Ghr Epha5 Osmr Reg3b Sdcbp Bmpr2 Vegfa Pdxp Rpl37

Genes annotated directly: enables, IEA; ISO (6):
Nkd2, A2m, Lifr, Erbb3, Nog, Epha2

Genes annotated directly: enables, IBA (5):
Csf1r, Flt3, Fgfbp1, Fgfbp3, Kit

Further genes annotated to more specific terms (106):
Acvrl1, Agrn, Api5, Cd36, Cep57, Chrdl1, Cntfr, Col1a1, Col1a2, Col2a1, Col3a1, Col4a1, Col5a1, Col6a1, Cxcl13, Egfr, Eng, Fbxw7as1, Fgfr1, Fgfr2, Fgfr3, Fgfr4, Fgfrl1, Fibp, Fstl4,
Furin, Glg1, Gpc1, Hap1, Hax1, Hspa9, Hyal2, Igf1r, Igf2r, Igfals, Igfbp1, Igfbp2, Igfbp3, Igfbp4, Igfbp5, Igfbp6, Igfbp7, Igfbpl1, Il10ra, Il11ra1, Il11ra2, Il1r1, Il1r2, Il1rn, Il2ra,
Il2rb, Il2rg, Il3ra, Il6ra, Il9r, Insr, Itga6, Itgav, Itgb3, Itgb4, Kazald1, Kl, Klb, Lrp2, Lrrc32, Ltbp1, Ltbp3, Ltbp4, Ngfr, Nlrp2, Nradd, Nrros, Ntf3, Ntrk1, Ntrk2,
Ntrk3, Pcsk6, Pdap1, Pdgfa, Pdgfb, Pdgfra, Pdgfrb, Ptn, Ptprz1, Pzp2, Rps19, Rps2, S100a13, Scn11a, Scn5a, Sec61b, Shc1, Smn1, Sort1, Srpx2, Tgfb3, Tgfbr2, Tgfbr3, Tgfbr3l, Thbs1,
Trim16, Tsku, Twsg1, Vasn, Wfikkn1, Wfikkn2

GO term: growth factor binding
Binding to a growth factor, proteins or polypeptides that stimulate a cell or organism to grow or proliferate.
Identifier: GO:0019838
Parent terms: is a protein binding
Child terms with annotated genes: insulin-like growth factor binding (18); fibroblast growth factor binding (27); interleukin-1 binding (7); interleukin-10 binding (1); interleukin-11 binding (5); interleukin-2 binding (3); interleukin-3 binding (1); interleukin-6 binding (2); interleukin-9 binding (1); hepatocyte growth factor binding (1); vascular endothelial growth factor binding (6); neuregulin binding (5); neurotrophin binding (13); platelet-derived growth factor binding (12); epidermal growth factor binding (3); transforming growth factor beta binding (24)
